Organism: Mus musculus
Source: Gene Ontology annotations
Aspect: biological process
Evidence codes: IDA direct assay; IEA electronic annotation; IMP mutant phenotype; ISO sequence orthology

Genes annotated directly (5):
- Mettl1: involved in, IEA; ISO
- Nsun2 (NOL1/NOP2/Sun domain family member 2): involved in, IMP PMID:22885326
- Rnh1 (ribonuclease/angiogenin inhibitor 1): involved in, IEA; ISO
- Slfn2 (schlafen 2): involved in, IDA PMID:33986151
- Trdmt1: involved in, IMP PMID:22885326

Genes annotated directly: acts upstream of or within, ISO (7):
- Akt1 (Akt serine/threonine kinase 1)
- Ang (angiogenin, ribonuclease, RNase A family, 5)
- Ang2 (angiogenin, ribonuclease A family, member 2)
- Ang3 (angiogenin, ribonuclease A family, member 3)
- Ang4 (angiogenin, ribonuclease A family, member 4)
- Plxnb2 (plexin B2)
- Wdr4 (WD repeat domain 4)

GO term: tRNA stabilization
Prevention of degradation of tRNA molecules.
Identifier: GO:0036416
Parent terms: is a regulation of tRNA stability; is a RNA stabilization; is a negative regulation of tRNA catabolic process
